GO term: type IV hypersensitivity
Species: Rattus norvegicus
Database: Gene Ontology annotations
Description: An inflammatory response driven by T cell recognition of processed soluble or cell-associated antigens leading to cytokine release and leukocyte activation.
Identifier: GO:0001806
Synonyms: delayed hypersensitivity response; delayed-type hypersensitivity
Parent terms: is a T cell mediated immunity; is a hypersensitivity
Aspect: biological process
Evidence codes: IEP expression pattern; ISO sequence orthology

Genes annotated directly (2):
- Ephb6 (Eph receptor B6): acts upstream of or within, ISO
- Gata3 (GATA binding protein 3): involved in, IEP PMID:16336837
